Organism: Homo sapiens
Source: HGNC gene groups

Members (4):
GEM, REM1, REM2, RRAD

Gene group: RGK type GTPase family
References: PMID:18042346.
Identifier: HGNC group 1260
Parent terms: subgroup of RAS type GTPase family (RAS)
